# ATP transmembrane transporter activity

Organism: Aspergillus nidulans FGSC A4
Source: Gene Ontology annotations
Aspect: molecular function
Evidence codes: IBA biological aspect of ancestor

Enables the transfer of ATP, adenosine triphosphate, from one side of a membrane to the other.

Genes annotated directly (1):
- pmp47 (putative peroxisomal membrane protein Pmp47): enables, IBA

Further genes annotated to more specific terms (2):
- amcA (protein amc-1)
- ANIA_04064 (ADP/ATP carrier protein)

Identifier: GO:0005347
Parent terms: is a adenine nucleotide transmembrane transporter activity; is a purine ribonucleotide transmembrane transporter activity
Child terms with annotated genes: ATP:ADP antiporter activity (2)
